# iron ion transport

Organism: Candida albicans SC5314
Source: Gene Ontology annotations
Aspect: biological process
Evidence codes: IBA biological aspect of ancestor; IGI genetic interaction; IMP mutant phenotype; ISS sequence or structural similarity

The directed movement of iron (Fe) ions into, out of or within a cell, or between cells, by means of some agent such as a transporter or pore.

Genes annotated directly (5):
- CFL1 (Cfl1p): acts upstream of or within, IGI with SGD:S000004204 PMID:10784045 | involved in, IBA
- FRE10 (Fre10p): acts upstream of or within, IMP PMID:16113264; IGI with SGD:S000001703, SGD:S000004204 PMID:11782496 | involved in, IBA
- FTH2 (Fth2p): acts upstream of or within, ISS PMID:12760852
- FTR1 (high-affinity iron permease): acts upstream of or within, IMP PMID:10807578; IMP PMID:16113264; IGI with SGD:S000000947 PMID:11782496
- FTR2 (Ftr2p): acts upstream of or within, IGI with SGD:S000000947 PMID:11782496

Genes annotated directly: involved in, IBA (12):
CAALFM_C111020WA, CAALFM_C700430WA, CAALFM_CR06870CA, CAALFM_CR07300WA, CFL11, CFL2, CFL4, CFL5, FRE3, FRE7, FRE9, FRP1

Further genes annotated to more specific terms (24):
- ALS3 (adhesin ALS3)
- CAALFM_C109780CA (putative ferric-chelate reductase)
- CAALFM_C203530WA (putative metalloreductase)
- CSA2 (Csa2p)
- CTR1 (high-affinity Cu transporter)
- FET3 (ferroxidase)
- FET31 (Fet31p)
- FET33 (putative oxidoreductase)
- FET34 (ferroxidase)
- FET99 (Fet99p)
- FLC1 (putative flavin adenine dinucleotide transporter)
- FLC2 (flavin adenine dinucleotide transporter)
- FLC3 (Flc3p)
- FRP2 (Frp2p)
- FTH1 (Fth1p)
- IRF1
- MNN2 (Mnn2p)
- MRS4 (Fe(2+) transporter)
- SIT1 (siderophore transporter)
- SMF11
- SMF12 (divalent metal ion transporter)
- SMF13
- SMF3 (putative divalent metal ion transporter)
- ZCF20 (Zcf20p)

Identifier: GO:0006826
Synonyms: iron transport
Parent terms: is a transition metal ion transport
Child terms with annotated genes: iron import into cell (14); iron ion transmembrane transport (19); iron coordination entity transport (8)
